# regulation of telomere maintenance

Organism: Dictyostelium discoideum
Source: Gene Ontology annotations
Aspect: biological process
Evidence codes: IBA biological aspect of ancestor

Any process that modulates the frequency, rate or extent of a process that affects and monitors the activity of telomeric proteins and the length of telomeric DNA.

Genes annotated directly (1):
- DDB_G0288827 (hypothetical protein): involved in, IBA

Further genes annotated to more specific terms (2):
- DDB_G0286375 (hypothetical protein)
- DDB_G0288913 (hypothetical protein)

Identifier: GO:0032204
Parent terms: is a regulation of chromosome organization; is a regulation of DNA metabolic process
Regulates: regulates telomere maintenance
Child terms with annotated genes: negative regulation of telomere maintenance (1); regulation of telomere maintenance via telomere lengthening (2)
